PHF21A (PHD finger protein 21A)
Homo sapiens, ChEA3 tissue library, all tissues

Content: genes co-expressed with the factor in samples of this tissue

Co-expressed genes (300):
SMAP2, MYO1F, FMNL1, FPR1, P2RY13, TNFRSF10C, GLT1D1, ZDHHC18, NFAM1, MXD1, EVI2B, XPO6, PBX2, SSH2, CXCR1, ATG16L2, NBEAL2, CEACAM3, CXCR2, BCL6, RASGRP4, VNN2, NLRP1, RIPOR2, PROK2,
RASSF2, SIRPB1, CSF2RB, ABTB1, WAS, VSIR, ARRB2, FAM157A, AKNA, FPR2, MNDA, GMIP, ADGRG3, LILRB3, NADK, ALOX5, ARAP1, PLCB2, TREML2, NCF1B, ADGRE5, IL17RA, ARHGAP30, SIRPB2, MMP25,
SLC12A6, CSF3R, TLR8, RP11-206L10.2, LILRA1, KDM6B, STAT5B, ABCA7, ARHGAP9, THEMIS2, FRAT1, ADAM8, MARF1, DDX17, IQSEC1, CFP, FGR, TRANK1, PREX1, NCF2, ARHGAP45, ITGAX, SIGLEC5, R3HDM4, DOCK8,
MCL1, TREM1, HCK, FCGR3B, CYTH1, YPEL3, TLR6, ARHGEF1, CCDC88B, MSL1, WIPF1, LRCH4, RNF166, APOBR, LRRC25, PIK3CD, HRH2, GRK2, TXNIP, PACS1, BTN3A1, SELPLG, DENND3, PTPRC, FFAR2,
CDC42SE1, DYSF, AC018755.18, ADGRE3, FGD3, SPI1, CREBBP, JAML, CORO1A, NLRC5, CCR3, LYN, MAP3K3, HCLS1, GPSM3, NCF1, DOK3, CR1, SORL1, APOBEC3A, DPEP2, SLC12A9, MOB3A, CHST15, RNF149,
LILRA6, TLR2, APBB1IP, GCA, MEGF9, TECPR2, AQP9, HLA-E, TMEM71, CPPED1, STAT6, GNAI2, ARHGAP27, RASGRP2, SIGLEC14, SRRM2, NOD2, LILRA2, RNF44, LRRK2, PSTPIP1, SEC14L1, PPP1R18, TLR9, RIN3,
HLA-B, ARHGAP25, LENG8, DENND5A, TLR1, RGS14, FYB1, CYTH4, WDTC1, KLF13, KDM4B, C5AR1, NHSL2, TRAPPC14, EHBP1L1, SUN2, CLEC7A, ICAM3, CTSS, NIBAN1, GATAD2B, SLC9A8, KDM7A, PHF12, SMCHD1,
AOAH, RARA, LCP1, HLA-C, FCN1, VASP, BAZ2A, FLOT2, GAB2, RERE, MX2, PTAFR, NAMPT, TMEM154, TYK2, SELL, SLC11A1, RBM33, IL6R, HCG27, PLXNC1, FCGR2C, MEFV, TAGAP, NCF1C,
EFHD2, RP4-669L17.8, CLEC4E, MBD6, ARHGAP4, SLC6A6, FCGR3A, NLRC4, TREML4, KLF2, MPEG1, IKZF1, KAT6A, KDM2A, SECTM1, S100A9, C10orf105, IGF2R, PTK2B, CD300LB, ARHGAP26, IL1R2, C11orf21, RBL2, FAM53B,
FRAT2, MYO9B, NCF4, LFNG, SHKBP1, TMC8, PHC2, SLC44A2, PLBD1, FGL2, DOCK2, ELF4, FBRS, PPP1R9B, TGFB1, CDKN1B, CBL, ARAP3, SP1, AP5B1, TCIRG1, PELI1, DENND4B, RASSF5, CTD-2207O23.3,
LITAF, TLR4, AKAP13, AHSA2P, SAP25, ZNF467, DENND1C, ADCY7, CLEC12A, ZNF592, FKBP8, TBC1D10C, CHD3, STK40, BIN2, SIPA1, DOCK11, PTPN6, PPM1M, GRK6, N4BP1, FOXO4, CSK, ADGRE2, FAM193B,
ITM2B, LLNLF-173C4.2, IRAK3, ITGAM, RELT, WNK1, EP300, KDM3A, NTNG2, NAIP, ITGAL, COTL1, CCDC88C, PRMT2IP, RNF213, CTB-133G6.1, SIGLEC9, IFITM2, CFLAR, AMPD2, LILRA5, SLC25A37, SH2D3C, KIAA0040, PHF2
